Organism: Homo sapiens
Source: Rat Genome Database disease ontology annotations
Evidence codes: IAGP association of genotype and phenotype

Genes annotated directly (2):
- STAG2 (STAG2 cohesin complex component): IAGP from ClinVar; IAGP from OMIM; IAGP from ClinVar PMID:25741868; 1 more
- SFTPA2 (surfactant protein A2): IAGP from ClinVar PMID:25741868

Disease: Mullegama-Klein-Martinez syndrome
A syndromic X-linked intellectual disability characterized by global developmental delay with impaired intellectual development and poor speech and commonly associated with ear abnormalities, hearing loss, and dysmorphic facial features that has material basis in heterozygous or hemizygous mutation in the STAG2 gene on chromosome Xq25.
Identifier: DOID:0111845
Synonyms: MKMS; NEDXCF; X-linked neurodevelopmental disorder with craniofacial abnormalities
Parent terms: is a syndromic X-linked intellectual disability; is a X-linked recessive disease; is a Craniofacial Abnormalities
